Organism: Homo sapiens
Source: Harmonizome
Sets of proteins targeted by drugs by manual literature curation

N'-(5-CHLOROBENZOFURAN-2-CARBONYL)-2-(TRIFLUOROMETHYL)BENZENESULFONOHYDRAZIDE: BCAT1
8-(Pyrimidin-2-Ylamino)Naphthalene-2-Carboximidamide: PLAU
  A carboxamidine that has formula C15H13N5. (Chemical Entities of Biological Interest Ontology, CHEBI_46311)
METHYL-PHE-PRO-AMINO-CYCLOHEXYLGLYCINE: F2
N-[1-(2,6-dimethoxybenzyl)piperidin-4-yl]-4-sulfanylbutanamide: BACE1
N-cyclopropyl-N-(trans-4-pyridin-3-ylcyclohexyl)-4-[(1S)-2,2,2-trifluoro-1-hydroxy-1-methylethyl]benzamide: HSD11B1
Dimethyl fumarate: KEAP1
  An enoate ester resulting from the formal condensation of both carboxy groups of fumaric acid with methanol. Used for treatment of adults with relapsing forms of multiple sclerosis. (Chemical Entities of Biological Interest Ontology, CHEBI_76004)
(3R)-3-ethyl-N-[(4-methylphenyl)sulfonyl]-L-aspartic acid: CELA1
Benzyl alcohol: ALDH2, CYP1A1
  An aromatic alcohol that consists of benzene bearing a single hydroxymethyl substituent. (Chemical Entities of Biological Interest Ontology, CHEBI_17987)
N-[2-(1-Formyl-2-Methyl-Propyl)-1-(4-Piperidin-1-Yl-but-2-Enoyl)-Pyrrolidin-3-Yl]-Methanesulfonamide: CELA1
  A N-acylpyrrolidine that has formula C19H33N3O4S. (Chemical Entities of Biological Interest Ontology, CHEBI_40161)
4-(2-(1H-IMIDAZOL-4-YL)ETHYLAMINO)-2-(PHENYLAMINO)PYRAZOLO[1,5-A][1,3,5]TRIAZINE-8-CARBONITRILE: CSNK2A1
4-(4-hydroxy-3-methylphenyl)-6-phenylpyrimidin-2(5H)-one: PIM1
Nadph Dihydro-Nicotinamide-Adenine-Dinucleotidephosphate: AASS, DPYD, TXNRD1
5-[(Z)-(5-CHLORO-2-OXO-1,2-DIHYDRO-3H-INDOL-3-YLIDENE)METHYL]-N-(DIETHYLAMINO)ETHYL]-2,4-DIMETHYL-1H-PYRROLE-3-CARBOXAMIDE: NEK2
N-[2-(4-BROMOCINNAMYLAMINO)ETHYL]-5-ISOQUINOLINE SULFONAMIDE: HASPIN, PKIA, PRKACA
Zinc Trihydroxide: GSTM1
5-(dodecylthio)-1H-1,2,3-triazole-4-carboxylic acid: HAO1
3-Hydroxybutyryl-Coenzyme A: HADH
Compound 12, N-Acetyl-4-[(Carboxycarbonyl)(2-Carboxyphenyl)Amino]-N-Pentyl-1-Napthylalaniamide: PTPN1
4-{[(CYCLOHEXYLAMINO)CARBONYL]AMINO}BUTANOIC ACID: EPHX2
N~3~-[3-(5-METHOXYPYRIDIN-3-YL)BENZYL]PYRIDINE-2,3-DIAMINE: BACE1
4-(1-Amino-1-Carboxy-Ethyl)-Benzoic Acid: GRM1
3(S)-METHYLCARBAMOYL-7-SULFOAMINO-3,4-DIHYDRO-1H-ISOQUINOLINE-2-CARBOXYLIC ACID TERT-BUTYL ESTER: PTPN1
2-fluoro-6-{[2-({2-methoxy-4-[(methylsulfonyl)methyl]phenyl}amino)-7H-pyrrolo[2,3-d]pyrimidin-4-yl]amino}benzamide: MAPK8
TRANS-4-(GUANIDINOMETHYL)-CYCLOHEXANE-L-YL-D-3-CYCLOHEXYLALANYL-L-AZETIDINE-2-YL-D-TYROSINYL-L-HOMOARGININAMIDE: F2
3-[(1R)-1-(2,6-dichloro-3-fluorophenyl)ethoxy]-5-(1-piperidin-4-yl-1H-pyrazol-4-yl)pyridin-2-amine: MET
4-(6-HYDROXY-BENZO[D]ISOXAZOL-3-YL)BENZENE-1,3-DIOL: ESR2
(5S)-2-{[(1S)-1-(2-fluorophenyl)ethyl]amino}-5-methyl-5-(trifluoromethyl)-1,3-thiazol-4(5H)-one: HSD11B1
Auranofin: ALB, IKBKB, PRDX5
5-Methyl-5-(4-Phenoxy-Phenyl)-Pyrimidine-2,4,6-Trione: MMP3
5-Amino-1h-Pyrimidine-2,4-Dione: RNASE1

Collection: DrugBank Drug Targets
